Set: Ataxia with vitamin E deficiency
Species: Homo sapiens
Database: Enrichr library DisGeNET
Set type: genes associated with a disease
Resource: https://www.disgenet.org

Genes (12):
APOA1, COPRS, SRR, SH3BP4, APTX, ZFP36, APOB, TTPA, RRS1, SETX, ADAMTS13, FXN
